Organism: Homo sapiens
Source: KEA3, KinomeScan library
Content: kinases bound by a drug in KINOMEscan assays

Kinases bound (95):
- ABL1 (ABL proto-oncogene 1, non-receptor tyrosine kinase)
- ABL2 (ABL proto-oncogene 2, non-receptor tyrosine kinase)
- ALK (ALK receptor tyrosine kinase)
- AMPK
- BLK (BLK proto-oncogene, Src family tyrosine kinase)
- BMX (BMX non-receptor tyrosine kinase)
- BRAF (B-Raf proto-oncogene, serine/threonine kinase)
- BTK (Bruton tyrosine kinase)
- CDK11A (cyclin dependent kinase 11A)
- CDK11B (cyclin dependent kinase 11B)
- CIT (citron rho-interacting serine/threonine kinase)
- CSF1R (colony stimulating factor 1 receptor)
- CSK (C-terminal Src kinase)
- DDR1 (discoidin domain receptor tyrosine kinase 1)
- EGFR (epidermal growth factor receptor)
- EPHA1 (EPH receptor A1)
- EPHA2 (EPH receptor A2)
- EPHA3 (EPH receptor A3)
- EPHA4 (EPH receptor A4)
- EPHA5 (EPH receptor A5)
- EPHA6 (EPH receptor A6)
- EPHA7 (EPH receptor A7)
- EPHA8 (EPH receptor A8)
- EPHB1 (EPH receptor B1)
- EPHB2 (EPH receptor B2)
- EPHB3 (EPH receptor B3)
- EPHB4 (EPH receptor B4)
- ERBB4 (erb-b2 receptor tyrosine kinase 4)
- FER (FER tyrosine kinase)
- FES (FES proto-oncogene, tyrosine kinase)
- FGFR1 (fibroblast growth factor receptor 1)
- FGFR2 (fibroblast growth factor receptor 2)
- FGFR3 (fibroblast growth factor receptor 3)
- FGFR4 (fibroblast growth factor receptor 4)
- FGR (FGR proto-oncogene, Src family tyrosine kinase)
- FLT3 (fms related receptor tyrosine kinase 3)
- FLT4 (fms related receptor tyrosine kinase 4)
- FRK (fyn related Src family tyrosine kinase)
- FYN (FYN proto-oncogene, Src family tyrosine kinase)
- GAK (cyclin G associated kinase)
- HCK (HCK proto-oncogene, Src family tyrosine kinase)
- JAK2 (Janus kinase 2)
- JAK3 (Janus kinase 3)
- KIT (KIT proto-oncogene, receptor tyrosine kinase)
- LCK (LCK proto-oncogene, Src family tyrosine kinase)
- LIMK1 (LIM domain kinase 1)
- LIMK2 (LIM domain kinase 2)
- LTK (leukocyte receptor tyrosine kinase)
- LYN (LYN proto-oncogene, Src family tyrosine kinase)
- M4K1
- MAP3K20 (mitogen-activated protein kinase kinase kinase 20)
- MAP4K4 (mitogen-activated protein kinase kinase kinase kinase 4)
- MAP4K5 (mitogen-activated protein kinase kinase kinase kinase 5)
- MAPK7 (mitogen-activated protein kinase 7)
- MERTK (MER proto-oncogene, tyrosine kinase)
- MK09
- MK11
- MK14
- MUSK (muscle associated receptor tyrosine kinase)
- NLK (nemo like kinase)
- NTRK1 (neurotrophic receptor tyrosine kinase 1)
- NTRK2 (neurotrophic receptor tyrosine kinase 2)
- NTRK3 (neurotrophic receptor tyrosine kinase 3)
- PAK3 (p21 (RAC1) activated kinase 3)
- PGFRA
- PGFRB
- PKAC
- PTK2 (protein tyrosine kinase 2)
- PTK2B (protein tyrosine kinase 2 beta)
- PTK6 (protein tyrosine kinase 6)
- RAF1 (Raf-1 proto-oncogene, serine/threonine kinase)
- RET (ret proto-oncogene)
- RIPK2 (receptor interacting serine/threonine kinase 2)
- ROS1 (ROS proto-oncogene 1, receptor tyrosine kinase)
- SIK1 (salt inducible kinase 1)
- SIK2 (salt inducible kinase 2)
- SLK (STE20 like kinase)
- SRC (SRC proto-oncogene, non-receptor tyrosine kinase)
- SRMS (src-related kinase lacking C-terminal regulatory tyrosine and N-terminal myristylation sites)
- STK10 (serine/threonine kinase 10)
- STK36 (serine/threonine kinase 36)
- SYK (spleen associated tyrosine kinase)
- TEC (tec protein tyrosine kinase)
- TEK (TEK receptor tyrosine kinase)
- TESK1 (testis associated actin remodelling kinase 1)
- TIE1 (tyrosine kinase with immunoglobulin like and EGF like domains 1)
- TNIK (TRAF2 and NCK interacting kinase)
- TNK1 (tyrosine kinase non receptor 1)
- TNK2 (tyrosine kinase non receptor 2)
- TNNI3K (TNNI3 interacting kinase)
- TXK (TXK tyrosine kinase)
- TYK2 (tyrosine kinase 2)
- VGFR1
- VGFR2
- YES1 (YES proto-oncogene 1, Src family tyrosine kinase)

Set: WH-4-025
